Organism: Homo sapiens
Source: ChEA3 tissue library, endocrine glands
Content: genes co-expressed with the factor in samples of this tissue

Co-expressed genes (300):
TAT, DPEP3, BHMT, MYOG, TMEM191C, RP11-466F5.6, AC002429.5, TUBA3E, FTH1P20, ATP6AP1L, CCDC13, RP11-364B6.2, ANKRD20A17P, SPDYE5, SLC6A9, NPFF, AP003419.11, ZNF578, NKAP, DMBT1L1, MRPL46, E2F4, IL12RB1, AMZ1, SIGLEC22P,
CEACAM22P, AC007040.11, SAA4, ASRGL1, RENBP, AIRE, TTBK1, RBM20, KLB, GPR146, CCNYL2, ADRB3, ZNF98, DESI1, LPO, SKOR1, RAB40AL, SLC38A3, NPM1P39, SLC28A2, FAM182B, FAM162B, VENTX, SRP54-AS1, SACK1E,
ERICH3, DNAAF6, ZSCAN22, RP11-697N18.3, VDAC1P8, RP11-755J8.1, FPGT-TNNI3K, RP3-454G6.2, GRIN2A, TPM4P1, TRIM58, GPAA1P2, RFPL3S, ZNF23, POLD4, CCDC38, RP1-34L19.1, EFCAB8, UGT2B15, LST1, SMIM31, ARL11, ALOX15P2, COL19A1, DCP1A,
UBE2Q2P16, SLC22A4, RP4-758J24.4, GAB4, LRRC74B, FAM106A, POLR1H, CSPG4P5, AGAP10P, RP11-791G16.2, TPTE, PRAME, CISD2, CEP164P1, OR6M2P, SLC71A3P, UPK1B, NPIPB1P, GALR1, PAX4, GPC2, OR8T1P, SLC25A34, H2AC1, TXNRD2,
PRKY, SPDYE1, CYP1A2, H1-12P, PDXDC2P, NPM1P25, TNRC18P3, CUBNP3, IBA57, SYNPO2L, PIP5K1P1, ARL4A, LINC03040, UBE2Q2P2, UBBP5, RP11-82H13.2, AC019129.1, HNRNPA1P7, CYP2G1P, HOXB3, CATIP, TSACC, RP11-290O12.1, PPP1R2P4, MRPL36,
SEC16B, CYP4F3, PNLDC1, KCNIP2, ZNF732, ERMAP, CARHSP1, BP-2189O9.2, CAGE1, ST6GALNAC1, TNFSF14, YPEL3, ARSLP1, MOSPD1, ICAM4, TCAM1P, HHIP, MRLN, ACTN3, ADH1A, CTB-95D12.1, CCDC200, UBXN8, CFAP92, OR4A14P,
SMIM2, KIF28P, RPL23AP87, PEBP1P1, CT47A12, RP11-727A23.1, SLC16A6P1, SUSD5, VAV1, CELA2A, RP11-368J21.3, NKX6-2, ENOX1, KCNJ18, NPY, RP11-54C4.2, TMEM209, SMIM45, C1QTNF9, CSPG4P12, ELAVL3, CARD14, CYP2C19, CASP8AP2, SNUPN,
ARIH2, CLDN15, OTC, GPR22, RNF139, SLCO5A1, RP11-111M22.2, RP11-762H8.2, C8orf74, MED4, RP11-218E15.1, HOXA9, PDZK1, CNKSR2, SIRT7, GTF2IP12, MLLT3, ACTL11P, METTL21EP, CSPG4P10, TMEM191A, CXorf49, CXorf49B, OR52V1P, SCN3A,
MCMDC2, FTCDNL1, VWCE, P2RX7, CNTD1, HMBS, ANK1, FAM238A, HTATSF1P1, ZNF969P, RP11-64D22.1, MSMB, YWHAQP5, AC074141.3, DYDC2, MBL1P, FTLP15, CARD6, KLHL34, RP11-403I13.9, SERPINB5, RP11-458D21.5, RFPL3, LUZP4, GPR35,
GYPA, FAM133A, SPDYE6, SERPINI1, RP11-17M15.2, PTGIR, CCDC66, RAB40A, RP11-257K9.8, SEPTIN14P19, DNAI4, PHKG1, CCDC27, RP11-451G4.2, TMCO5B, LINC01347, AC006116.20, TCL1B, STRIP1, RSPH9, ZNF761, CCPG1, EEF1A1P27, ORC6, CCDC175,
SSUH2, USH1G, MOGAT3, COX7B, RP11-308D16.2, WASHC2EP, INCA1, UGT2B11, RP11-134E15.2, DPH3, OXT, RP11-553K23.2, H3C4, PLD5, RNASE2, ZNF267, THG1L, ZNF80, SLC7A14, RCL1, ZKSCAN7, SPDYE2B, CLCN2, RNF2, IDI2,
CHFR, MRI1, LYL1, PIM1, SPDYE2, LILRA2, PMM2, NPFFR1, LINC00674, HOXB5, AC136612.1, HMGN1P14, AC105342.1, ANXA8L1, KLHL31, NMUR1, RP11-468E2.4, ADAD1, CDH8, PFN1P4, ESRRB, RPL5P34, SHQ1, RP11-713H12.2, ANKRD9

Transcription factor: HOXB7 (homeobox B7)
